Organism: Homo sapiens
Source: Enrichr library Elsevier Pathway Collection
Set type: genes taking part in a curated pathway
Resource: http://www.transgene.ru/disease-pathways/

Genes (41):
- CHEK1 (checkpoint kinase 1)
- AKT1S1 (AKT1 substrate 1)
- IRS1 (insulin receptor substrate 1)
- TSC2 (TSC complex subunit 2)
- TP53 (tumor protein p53)
- STK11 (serine/threonine kinase 11)
- RPS6KB1 (ribosomal protein S6 kinase B1)
- RPTOR (regulatory associated protein of MTOR complex 1)
- RPS6 (ribosomal protein S6)
- NMNAT1 (nicotinamide nucleotide adenylyltransferase 1)
- CHEK2 (checkpoint kinase 2)
- SESN2 (sestrin 2)
- BRCA1 (BRCA1 DNA repair associated)
- EIF4EBP1 (eukaryotic translation initiation factor 4E binding protein 1)
- SESN1 (sestrin 1)
- RHEB (Ras homolog, mTORC1 binding)
- FANCD2 (FA complementation group D2)
- INSR (insulin receptor)
- IRS2 (insulin receptor substrate 2)
- ATR (ATR checkpoint kinase)
- ATM (ATM serine/threonine kinase)
- NBN (nibrin)
- CDC25A (cell division cycle 25A)
- MDM2 (MDM2 proto-oncogene)
- TSC1 (TSC complex subunit 1)
- RAD51 (RAD51 recombinase)
- AKT1 (AKT serine/threonine kinase 1)
- MTOR (mechanistic target of rapamycin kinase)
- CDK2 (cyclin dependent kinase 2)
- IGF1 (insulin like growth factor 1)
- SIRT1 (sirtuin 1)
- RELA (RELA proto-oncogene, NF-kB subunit)
- PTEN (phosphatase and tensin homolog)
- NAMPT (nicotinamide phosphoribosyltransferase)
- PDPK1 (3-phosphoinositide dependent protein kinase 1)
- DDIT4 (DNA damage inducible transcript 4)
- FANCI (FA complementation group I)
- EIF4E (eukaryotic translation initiation factor 4E)
- INS (insulin)
- BRCA2 (BRCA2 DNA repair associated)
- IGF1R (insulin like growth factor 1 receptor)

Gene set: DNA Persistent Repair Inhibits mTOR Signaling
